Disease: macular retinal edema
Species: Rattus norvegicus
Database: Alliance of Genome Resources disease annotations
Description: Fluid accumulation in the outer layer of the MACULA LUTEA that results from intraocular or systemic insults. It may develop in a diffuse pattern where the macula appears thickened or it may acquire the characteristic petaloid appearance referred to as cystoid macular edema. Although macular edema may be associated with various underlying conditions, it is most commonly seen following intraocular surgery, venous occlusive disease, DIABETIC RETINOPATHY, and posterior segment inflammatory disease. (From Survey of Ophthalmology 2004; 49(5) 470-90)
Identifier: DOID:4449
Synonyms: Central Retinal Edema, Cystoid; Irvine Gass Syndrome; macular edema; macular oedema; macular retinal oedema
Parent terms: is a macular degeneration; is a retinal edema
Evidence codes: IEA electronic annotation

Associated genes (14):
- Apoh (apolipoprotein H): marker via orthology, IEA based on APOH (Hsa)
- Ccl12 (C-C motif chemokine ligand 12): marker via orthology, IEA based on CCL2 (Hsa)
- Ccl2 (C-C motif chemokine ligand 2): marker via orthology, IEA based on CCL2 (Hsa)
- Clu (clusterin): marker via orthology, IEA based on CLU (Hsa)
- Epo (erythropoietin): marker via orthology, IEA based on EPO (Hsa)
- Fgf2 (fibroblast growth factor 2): marker via orthology, IEA based on FGF2 (Hsa)
- Flt1 (Fms related receptor tyrosine kinase 1): marker via orthology, IEA based on FLT1 (Hsa)
- Hif1a (hypoxia inducible factor 1 subunit alpha): marker via orthology, IEA based on HIF1A (Hsa)
- Il6 (interleukin 6): marker via orthology, IEA based on IL6 (Hsa)
- Kdr (kinase insert domain receptor): marker via orthology, IEA based on KDR (Hsa)
- Mir210 (microRNA 210): marker via orthology, IEA based on MIR210 (Hsa)
- Nos3 (nitric oxide synthase 3): implicated via orthology, IEA based on NOS3 (Hsa)
- Serpinf1 (serpin family F member 1): implicated via orthology, IEA based on SERPINF1 (Hsa)
- Vegfa (vascular endothelial growth factor A): marker via orthology, IEA based on VEGFA (Hsa)
